Organism: Homo sapiens
Source: Enrichr library Rummagene signatures
Set type: gene sets mined from supplementary tables of open-access papers
Resource: https://rummagene.com/

Labelled down (422):
USP3, ACOT9, SRSF11, CYTH1, PIP5K1B, KAT6A, HMG20B, PPP1R12A, COPE, EDF1, SCPEP1, RBM39, JAK1, NMT2, GABPB1, CCNL1, SRPK2, RPL18, ATR, BAG6, GSTZ1, ZFR, GPX4, GNE, UXT,
TAF2, NEDD9, CDKN1B, H2BC5, RAB6C, ST8SIA4, CIRBP, EFNB2, SP2, RABIF, HMGCL, DSTN, RASSF1, B3GNT2, PSAP, TRIM33, LBR, ZFAND6, GRSF1, DHPS, GPS1, HMMR, DNAJB1, SS18, PTEN,
CASK, KIF4A, GTF2B, TAF7, CENPE, SGK1, MED13, ARPC5, SEC62, MOAP1, FYN, GNA13, BTG1, NET1, USP16, UGCG, CNOT8, GMFG, COPS2, CCNG2, CD164, RAC2, TM9SF3, PRKAR2B, HERC2,
GLUL, RGS10, RNF139, WDR44, CDC25B, PPP2R5E, NDUFS4, PKD2, RPP40, RC3H2, PUM2, BASP1, ARID4B, ADAM10, PKN2, PTPN12, RAB8B, ADD1, NOP53, MAT2B, RNF6, KIF4B, PPP3CB, PSMD4, CRYZL1,
RNF114, SON, RERE, LIN7C, BRD4, RAPGEF1, NIBAN1, BCL6, ITSN2, AKAP11, PIAS1, RHOH, NBR1, CCNI, EIF5, ORC4, NFKB2, SIAH2, CDKN3, PTTG2, CELF1, PPP2R2A, EPS15, SAT1, MCRS1,
NEK2, H2AZ2, CPSF6, STK25, CSNK2A2, PRKAA1, CDC27, RABGGTB, PPP2CB, USP25, UROS, GOLGA4, TRAM2, DNAJB6, NR3C1, SEC24B, OAT, RAB5A, VPS26A, RRAGA, PRC1, PCMT1, TNKS2, NQO2, KLC1,
PRDM2, CNOT3, STUB1, ADAT1, ZNF281, STX16, VPS54, SINHCAF, TSC2, SGPP1, PSIP1, APPBP2, UBE2A, IK, CRTAP, KLHDC2, HLTF, TRAPPC2, CYTH2, MKRN1, UBE2Q1, TSPAN13, LRPAP1, ARL1, ROCK1,
RBM6, KIF2C, ZBTB11, GGPS1, RNF13, UBXN6, TXNRD1, RIPK1, PILRB, ENTPD4, KLF10, RO60, SCAND1, TGIF1, UPF3B, ATXN1, SDF4, ACYP2, PIK3CD, ATRX, RAB6A, BACH1, AURKA, DDX17, KRIT1,
ATXN10, MYL12B, PDCD2, KLHL20, ATP2B1, MBTPS1, RRAS2, NCK1, CENPA, RAP2A, SPG7, EIF4G3, MCL1, BUB1, TERF2, CDC5L, CKS1B, PNKP, CDC20, PCBP2, MGMT, TANK, PAPSS1, ZBED5, PIN4,
TERF2IP, NCOA1, PCCB, DNM1L, ZFAND5, SHOC2, CRBN, ZFP36L2, PTER, PAFAH1B1, RGS1, EBAG9, PIK3CA, ETNK1, KDM6A, PRKACB, PEX19, SURF1, MARCKS, CDK9, DCXR, FEM1B, PTK2, TXNL4A, SOS2,
NXF1, DUSP12, CTBP1, MTRR, EEF2, ACSL1, MKRN4P, CD46, SKP1, EML4, PPM1B, APLP2, TTK, SAV1, CREBL2, EIF4ENIF1, DCAF7, SLC35A1, MAP3K7, CD81, PPP2R5C, SF1, RANBP9, TSG101, PRKAR1A,
MAP1LC3B, SERINC3, MBD2, PTTG3P, ACYP1, PPM1A, ZNF189, SDCBP, AKAP8L, TAF10, UBP1, ARIH1, GABARAPL2, MAP2K4, SLC30A9, FAM13B, PPFIA1, PELI1, CCNF, OGA, MSRB2, INPP4A, CSNK1G3, SRSF5, ODF2,
BNIP2, TOP1, FARS2, TACC3, ENTPD1, TBCB, PICALM, UBE2S, PCM1, NDUFV2, NFATC3, RAB14, SPAG9, EXOC5, DCK, FEZ2, PPP3CA, GOLGA7, PSEN1, CIRSR, DYNC1LI1, FAM193A, PRMT2, ARHGEF7, UPF3A,
RALBP1, USP9X, FGFR1, NDFIP1, PRRX1, SCAMP1, PFDN5, PI4KA, PDHB, DDX3X, PDCD6IP, NUP98, DYRK1A, CAT, TOB1, CCNB2, KPNA4, CTSB, RPL14, GTF2I, MAN2A1, WBP11, ERGIC3, SUPT4H1, TSNAX,
NAB1, PTP4A2, PTTG1, MAP1LC3B2, ACP1, ROCK2, PFDN4, CUL1, CDC37, CHIC2, H1-10, SPTAN1, RABGAP1, TAF12, PQBP1, ERBIN, SMAD4, GPS2, WDR11, ACBD3, STAM, RAB6D, LANCL2, BPTF, NSF,
VPS28, TAX1BP1, PLPP3, SIRT1, MYL12A, NFE2L2, BAMBI, EIF3H, UBE3A, HECA, STAM2, STK4, HCLS1, PDE4B, MFHAS1, TNKS, KIF11, BRD7, TNFAIP8, CGGBP1, PMAIP1, MBNL1, LAMP2, NAA11, CUL3,
CTDSP2, KDM3B, KLHL2, GTF2H5, RASA1, C5, MAPK1, PAIP1, PUM1, FAM117A, LMO4, RPS6KC1, CYB5R1, GIT2, PGLS, PNRC1, SH3GLB2, IFRD1, ZMYM2, HSD17B11, THAP12, RPS6KA3

Set: PMC5737877-leu2017275x2.xlsx-Table S7-Supplementary Table 7 Genes Down-Regulated In EBV-positive HRS Cells And By PI3-K Signalling
Study: PMC5737877
